# THYROID STIMULATING HORMONE LEVELS

Organism: Homo sapiens
Source: Enrichr library GWAS Catalog 2025
Set type: genes mapped to variants associated with a trait
Resource: https://www.ebi.ac.uk/gwas

Genes (98):
ABO, ADCY9, APOH, ASXL2, B4GALNT3, BCAS3, BOK, CADM1, CAPZB, CCDC77, CDKN2C, CEP128, CERS4, CERS6, CGA, CLDN23, COLEC10, DACT2, DET1, DNAJC5B, DRG1, ELK3, ENTPD4, FAM227B, FMNL1,
FOXE1, FRS2, GATA3, GLIS3, GNG12, GNG7, GOT1, GTF2A1, HACE1, HES1, HLA-DQA1, HLA-DRB1, HSPBP1, IGF2BP2, IGFBP2, IGFBP5, INSR, ITPK1, LPP, LTA4H, MAF, MBIP, NEK6, NFIA, NHEJ1,
NR3C2, NRG1, NSF, OR2V2, OR6C4, PDE10A, PDE4D, PDE8B, PHF20L1, PPARG, PPP6R1, PRAG1, PRDM11, PRKX, PSORS1C1, PTEN, PTPN1, PTPRS, RAB20, RAPGEF5, RNLS, SAMD5, SASH1, SH2B3, SIVA1,
SLC25A37, SMOC2, SNX8, SOX13, SOX9, SPATA13, SULF1, SYN2, TG, THADA, THAP4, TM4SF4, TMEM71, TNP1, TNS3, TPO, TSHR, VAV3, VEGFA, VEGFC, WNT4, YEATS4, ZNF652
